Organism: Homo sapiens
Source: Rat Genome Database Pathway Ontology annotations
Evidence codes: EXP inferred from experiment

Genes annotated directly: EXP from SMPDB (30):
ABAT, ACAA2, ACAD8, ACADM, ACADS, ACADSB, ACAT1, ALDH2, ALDH6A1, AOX1, AUH, BCAT1, BCKDHA, BCKDHB, DBT, DLD, ECHS1, HIBADH, HIBCH, HMGCL, HMGCS2, HSD17B10, IVD, MCCC1, MCCC2,
MCEE, MMUT, OXCT1, PCCA, PCCB

Pathway: isovaleric acidemia pathway
A rare autosomal condition resulting from an impaired amino acid metabolism.
Identifier: PW:0001874
Synonyms: isovaleric acid CoA dehydrogenase deficiency pathway; isovaleric acidemia disease pathway; isovaleric aciduria pathway; isovaleryl-CoA dehydrogenase deficiency pathway
Parent terms: is a inborn error of amino acid metabolism pathway
